Gene set: quercitrin CTD 00000657
Species: Homo sapiens
Database: Enrichr library DSigDB
Set type: genes related to a drug: targets, kinase assay hits, perturbation signatures and literature links
Resource: http://tanlab.ucdenver.edu/DSigDB/DSigDBv1.0/

Genes (12):
- ABL1 (ABL proto-oncogene 1, non-receptor tyrosine kinase)
- PSIP1 (PC4 and SRSF1 interacting protein 1)
- CYP1A1 (cytochrome P450 family 1 subfamily A member 1)
- RIN1 (Ras and Rab interactor 1)
- POLI (DNA polymerase iota)
- GFER (growth factor, augmenter of liver regeneration)
- P4HB (prolyl 4-hydroxylase subunit beta)
- GSK3A (glycogen synthase kinase 3 alpha)
- POLK (DNA polymerase kappa)
- CYP1B1 (cytochrome P450 family 1 subfamily B member 1)
- PAFAH1B3 (platelet activating factor acetylhydrolase 1b catalytic subunit 3)
- ALPI (alkaline phosphatase, intestinal)
